Disease: developmental and epileptic encephalopathy 8
Species: Rattus norvegicus
Database: Alliance of Genome Resources disease annotations
Description: A developmental and epileptic encephalopathy characterized by seizures with onset before 2 years of age, severe developmental delay, and in some patients hyperekplexia that has material basis in X-linked recessive inheritance of a mutation in the ARHGEF9 gene on chromosome Xq22.1.
Identifier: DOID:0080215
Synonyms: ARHGEF9-RELATED CONDITION; DEE8; early infantile epileptic encephalopathy 8; EIEE8; hyperekplexia and epilepsy
Parent terms: is a early infantile epileptic encephalopathy; is a hyperekplexia; is a X-linked recessive disease; is a developmental and epileptic encephalopathy
Evidence codes: IEA electronic annotation

Associated genes (1):
- Arhgef9 (Cdc42 guanine nucleotide exchange factor 9): implicated via orthology, IEA based on ARHGEF9 (Hsa), Arhgef9 (Mmu)
